APP
Homo sapiens, Harmonizome dataset Guide to Pharmacology Protein Ligands of Receptors

amyloid beta (A4) precursor protein. This gene encodes a cell surface receptor and transmembrane precursor protein that is cleaved by secretases to form a number of peptides. Some of these peptides are secreted and can bind to the acetyltransferase complex APBB1/TIP60 to promote transcriptional activation, while others form the protein basis of the amyloid plaques found in the brains of patients with Alzheimer disease. In addition, two of the peptides are antimicrobial peptides, having been shown to have bacteriocidal and antifungal activities. Mutations in this gene have been implicated in autosomal dominant Alzheimer disease and cerebroarterial amyloidosis (cerebral amyloid angiopathy). Multiple transcript variants encoding several different isoforms have been found for this gene. [provided by RefSeq, Aug 2014] (NCBI Entrez Gene Database, 351)

Link: http://www.guidetopharmacology.org/GRAC/LigandDisplayForward?ligandId=351
Set type: ligand (protein)
Association: receptor-ligand (protein) associations by expert curation
Measurement: association by literature curation

Genes (1):
FPR2
